hsa-miR-192
Homo sapiens, Harmonizome dataset TargetScan Predicted Nonconserved microRNA Targets

Link: http://www.targetscan.org/cgi-bin/targetscan/vert_70/targetscan.cgi?mirg=hsa-miR-192
Set type: microRNA
Association: target gene-microRNA associations predicted using nonconserved miRNA seed sequences
Measurement: association by computational motif search

Genes (225):
USB1, FGD5, PCDHGB7, SPATA13, L2HGDH, DYRK3, CXCL2, ARL2BP, C16orf46, PREPL, JCHAIN, MCPH1, CNGB3, RB1, ZBTB4, SOD2, TARS1, SH2D4A, GAPVD1, DCAF4L2, ZFP1, WFDC13, GPR22, LRRC10B, C10orf90,
WASHC4, UTP25, SPANXN1, ITGAV, PCARE, PCDH9, PRNP, LIN52, MED14, GAD1, SCN3A, CBLN4, TRAIP, SUPT4H1, PPM1A, ERLEC1, NOD2, ZNF451, MAK16, CST9, MCM4, MYO9B, CWC25, TMPO, ZNF654,
BCO2, TRAF5, AMER3, SERPINE1, USP45, ROBO4, MRPL50, TECPR1, STX7, MUC22, ZBED10P, KCNQ5, SNRPG, ZDHHC2, MRAP, DDX50, RNF8, CEP70, PLXNB2, SYNJ2, BICD2, ERCC4, ELMO1, ZBTB8A, DIXDC1,
TRIP13, PMP2, DIS3L, ALKBH8, KHDRBS3, SNRPGP15, SEMA4D, ZNF136, NUDT15, KIF5B, SBSPON, ATP8B4, SERF1A, ZMYM1, DYNC2H1, ADCY7, LIMS1, SLC26A2, HEATR5A, CENPBD1P, SERF1B, NTRK2, RALB, EXOSC8, CDC7,
NIN, SYNCRIP, TRIM44, MIA2, GOLGA6C, MYF6, MACIR, TATDN3, CSTF1, CRISP1, KCNA4, ZXDC, CRNKL1, CCDC121, TMLHE, NEK1, SLMAP, IFI44L, AKR1D1, LARP4, NCAM2, POLM, GOLGA6B, GOLGA6D, RNF141,
RAB27B, TRPM1, GOLGA8B, PNPT1, GOLGA6A, CRISP2, DTWD1, ZNF280C, ORC4, NOX4, ABCG5, MCM10, TOR1AIP1, C1D, GOLGA8A, LEFTY2, RPL32, TM9SF3, APLN, EML6, IKBKE, PRKCQ, PRR3, MED28, PPIA,
ZNF557, ERCC3, ESR1, VSX1, ANGEL2, CPAP, ANKLE2, NKX2-5, CRLF3, TECPR2, MXRA5, PHAX, ABCA5, HAS3, CATSPERT, SPARC, SLC19A2, TEX36, RNF41, INAVA, STRIP2, RAD54B, ZMYM2, USP48, NSD2,
KRTAP1-5, GREB1, TRIM58, PWWP3B, COPS7A, HAUS3, LVRN, CASP12, NUDT16, SPIN1, MYLK, PTPRE, DNAJC10, HBS1L, LARP1B, MCM6, SLC24A4, SYTL5, CDC50A, C15orf40, CCDC47, SFTA3, DIMT1, CRX, SMDT1,
F13A1, ABCB5, CSMD3, SLC24A1, RPL4, CTH, LRP10, PKD1L2, SCD, SLC35F3, FKBP15, NALF1, YY2, NKX3-1, ADGRL3, TRIM52, PRTG, MS4A1, STRBP, BBS7, B3GALNT1, WDCP, ACSF3, SARAF, STXBP4
